GOBP_RESPONSE_TO_PHENYLPROPANOID
Mus musculus, MSigDB 2026.2.Mm, GO biological process

response to phenylpropanoid

Exact source: GO:0080184

Members (7):
- Cat (catalase)
- Cyp1a1 (cytochrome P450, family 1, subfamily a, polypeptide 1)
- F7 (coagulation factor VII)
- Mmp14 (matrix metallopeptidase 14 (membrane-inserted))
- Oxt (oxytocin)
- Ugt3a1 (UDP glycosyltransferases 3 family, polypeptide A1)
- Ugt3a2 (UDP glycosyltransferases 3 family, polypeptide A2)
